Organism: Homo sapiens
Source: Harmonizome dataset GO Biological Process Annotations 2023
Set type: biological process
Association: gene-biological process associations from curated gene annotations
Measurement: association by literature curation

Genes (28):
ANTKMT ATPSCKMT CSKMT EEF1AKMT1 EEF1AKMT2 EEF1AKMT3 EEF2KMT EHMT1 EHMT2 ETFBKMT FAM86B1 FAM86B2 KMT5A METTL18 METTL21A METTL21C METTL21EP SETD2 SETD3 SETD4 SETD6 SETD7 SMYD1 SMYD2 SMYD3
SUV39H1 SUV39H2 VCPKMT

Gene list: peptidyl-lysine methylation
The methylation of peptidyl-lysine to form either the mono-, di- or trimethylated derivative. (Gene Ontology, GO_0018022)
Link: http://amigo.geneontology.org/amigo/term/GO_0018022
